Organism: Homo sapiens
Source: xCell

Signature 1 from FANTOM (15):
- ANKRD55 (ankyrin repeat domain 55)
- CABIN1 (calcineurin binding protein 1)
- CCR7 (C-C motif chemokine receptor 7)
- CD3E (CD3 epsilon subunit of T-cell receptor complex)
- CD6 (CD6 molecule)
- CD7 (CD7 molecule)
- CHMP7 (charged multivesicular body protein 7)
- DSC1 (desmocollin 1)
- GPSM3 (G protein signaling modulator 3)
- JAK3 (Janus kinase 3)
- LIMD2 (LIM domain containing 2)
- PLCG1 (phospholipase C gamma 1)
- PLCL1 (phospholipase C like 1 (inactive))
- PLXDC1 (plexin domain containing 1)
- ZAP70 (zeta chain of T cell receptor associated protein kinase 70)

Signature 2 from FANTOM (56):
- TRAT1 (T cell receptor associated transmembrane adaptor 1)
- PLCL1 (phospholipase C like 1 (inactive))
- PHF1 (PHD finger protein 1)
- CD3E (CD3 epsilon subunit of T-cell receptor complex)
- ZAP70 (zeta chain of T cell receptor associated protein kinase 70)
- TNFSF8 (TNF superfamily member 8)
- NUMA1 (nuclear mitotic apparatus protein 1)
- ARFRP1 (ARF related protein 1)
- PIP4K2B (phosphatidylinositol-5-phosphate 4-kinase type 2 beta)
- SIT1 (signaling threshold regulating transmembrane adaptor 1)
- PRMT2 (protein arginine methyltransferase 2)
- GZMM (granzyme M)
- PLCG1 (phospholipase C gamma 1)
- JAK3 (Janus kinase 3)
- MLXIP (MLX interacting protein)
- ZNF76 (zinc finger protein 76)
- CDK10 (cyclin dependent kinase 10)
- OBSCN (obscurin, cytoskeletal calmodulin and titin-interacting RhoGEF)
- SEPTIN9 (septin 9)
- CD27 (CD27 molecule)
- GRK6 (G protein-coupled receptor kinase 6)
- CHMP7 (charged multivesicular body protein 7)
- FAM193B (family with sequence similarity 193 member B)
- RAPGEF6 (Rap guanine nucleotide exchange factor 6)
- TSPAN32 (tetraspanin 32)
- NCK2 (NCK adaptor protein 2)
- GPSM3 (G protein signaling modulator 3)
- CRLF3 (cytokine receptor like factor 3)
- TNK1 (tyrosine kinase non receptor 1)
- SH2B1 (SH2B adaptor protein 1)
- APBB1 (amyloid beta precursor protein binding family B member 1)
- CREBZF (CREB/ATF bZIP transcription factor)
- ITK (IL2 inducible T cell kinase)
- ANKRD55 (ankyrin repeat domain 55)
- CD6 (CD6 molecule)
- CUBN (cubilin)
- NDFIP1 (Nedd4 family interacting protein 1)
- ACAP1 (ArfGAP with coiled-coil, ankyrin repeat and PH domains 1)
- CABIN1 (calcineurin binding protein 1)
- RNPEPL1 (arginyl aminopeptidase like 1)
- IPCEF1 (interaction protein for cytohesin exchange factors 1)
- PACS1 (phosphofurin acidic cluster sorting protein 1)
- CD7 (CD7 molecule)
- DSC1 (desmocollin 1)
- INSL3 (insulin like 3)
- CCR7 (C-C motif chemokine receptor 7)
- SELPLG (selectin P ligand)
- PLXDC1 (plexin domain containing 1)
- LEPROTL1 (leptin receptor overlapping transcript like 1)
- IDUA (alpha-L-iduronidase)
- LIMD2 (LIM domain containing 2)
- WDR6 (WD repeat domain 6)
- KLHL3 (kelch like family member 3)
- RXRB (retinoid X receptor beta)
- SIRPG (signal regulatory protein gamma)
- MSL3 (MSL complex subunit 3)

Signature 3 from FANTOM (9):
CTSW, CLC, RBL2, ZNF394, CD27, HAUS3, ANKRD55, DNAJB1, CHMP7

Signature 1 from HPCA (35):
SETD5, NDFIP1, ICOS, RAPGEF6, RBL2, GLG1, LY9, PLCL1, ATXN7, COQ6, MAK, CHMP7, POP5, IFT38, NAA16, CEPT1, BMS1, UBASH3A, ANKRD55, IPCEF1, RBMS1, NUDT9, AAK1, PLXDC1, CD6,
KDM3A, CCR7, TRAF3IP3, DSC1, CDC50B, SORCS3, MTRF1, GIN1, CUL1, PHF20L1

Signature 2 from HPCA (20):
- NPAT (nuclear protein, coactivator of histone transcription)
- VPS52 (VPS52 subunit of GARP complex)
- UTP20 (UTP20 small subunit processome component)
- CEPT1 (choline/ethanolamine phosphotransferase 1)
- RAPGEF6 (Rap guanine nucleotide exchange factor 6)
- CCR7 (C-C motif chemokine receptor 7)
- KRT2 (keratin 2)
- FKTN (fukutin)
- ANKRD55 (ankyrin repeat domain 55)
- POP5 (POP5 ribonuclease P/MRP subunit)
- TRAF3IP3 (TRAF3 interacting protein 3)
- CHMP7 (charged multivesicular body protein 7)
- SORCS3 (sortilin related VPS10 domain containing receptor 3)
- RBMS1 (RNA binding motif single stranded interacting protein 1)
- IL16 (interleukin 16)
- TUG1 (taurine up-regulated 1)
- MTRF1 (mitochondrial translation release factor 1)
- PHF20L1 (PHD finger protein 20 like 1)
- PLXDC1 (plexin domain containing 1)
- RNF216 (ring finger protein 216)

Signature 3 from HPCA (24):
AAK1, ANKRD55, CCR7, CD6, CEPT1, CHMP7, FKTN, GIN1, IL16, KRT2, MTRF1, NOL9, NPAT, PHF20L1, PLCL1, PLXDC1, POP5, RAPGEF6, RBMS1, SORCS3, TRAF3IP3, TUG1, UTP20, VPS52

Signature 1 from IRIS (17):
MLH3, CD4, MRTFA, RPLP2, HMOX2, TBC1D5, SIRPG, CD5, CD7, CD3G, PARP11, SNPH, RPA3, RAB3GAP1, NPAT, RPL14, GIMAP6

Signature 2 from IRIS (12):
CD4 CD40LG CD5 CD7 GIMAP6 INPP4A MRTFA NPAT PARP11 SIRPG TBC1D5 TRAF1

Signature 3 from IRIS (47):
CCR7, LEPROTL1, FCF1, PLXDC1, MRTFA, ZBTB40, RPLP2, CD27, CD40LG, RPA3, DDX31, CD3G, ZNF780B, TRAF1, ZNF264, RPS6, KRI1, RPL38, PARP11, TRAT1, WDR82, CD5, GIMAP6, MLH3, COPS7B,
RAB3GAP1, SLTM, CD7, USP16, ZNF609, ACBD4, CD4, SIRPG, HMOX2, CD247, DDX50, PRMT3, RPL14, TBC1D5, INPP4A, SNPH, CD2, NUP50, NPAT, RPRD2, RPAP2, PRMT2

Signature 1 from NOVERSHTERN (39):
- CA5B (carbonic anhydrase 5B)
- CASP8 (caspase 8)
- CCR7 (C-C motif chemokine receptor 7)
- CD226 (CD226 molecule)
- CD27 (CD27 molecule)
- CD28 (CD28 molecule)
- CD3E (CD3 epsilon subunit of T-cell receptor complex)
- CD4 (CD4 molecule)
- CD40LG (CD40 ligand)
- CDK1 (cyclin dependent kinase 1)
- COPS7B (COP9 signalosome subunit 7B)
- CTLA4 (cytotoxic T-lymphocyte associated protein 4)
- DPEP2 (dipeptidase 2)
- FNBP4 (formin binding protein 4)
- GIMAP6 (GTPase, IMAP family member 6)
- GRAP2 (GRB2 related adaptor protein 2)
- HMOX2 (heme oxygenase 2)
- ICOS (inducible T cell costimulator)
- LAIR2 (leukocyte associated immunoglobulin like receptor 2)
- LEPROTL1 (leptin receptor overlapping transcript like 1)
- MRTFA (myocardin related transcription factor A)
- NUDCD3 (NudC domain containing 3)
- PHF20L1 (PHD finger protein 20 like 1)
- PLCL1 (phospholipase C like 1 (inactive))
- PLXDC1 (plexin domain containing 1)
- POLR3E (RNA polymerase III subunit E)
- RBL2 (RB transcriptional corepressor like 2)
- SIRPG (signal regulatory protein gamma)
- SIT1 (signaling threshold regulating transmembrane adaptor 1)
- SNPH (syntaphilin)
- STAP1 (signal transducing adaptor family member 1)
- SUPV3L1 (Suv3 like RNA helicase)
- TEX264 (testis expressed 264, ER-phagy receptor)
- TPP2 (tripeptidyl peptidase 2)
- TRAT1 (T cell receptor associated transmembrane adaptor 1)
- USP16 (ubiquitin specific peptidase 16)
- ZBTB40 (zinc finger and BTB domain containing 40)
- ZNF263 (zinc finger protein 263)
- ZNF609 (zinc finger protein 609)

Signature 2 from NOVERSHTERN (9):
- APBB1 (amyloid beta precursor protein binding family B member 1)
- CHMP7 (charged multivesicular body protein 7)
- DIDO1 (death inducer-obliterator 1)
- NDFIP1 (Nedd4 family interacting protein 1)
- PLXDC1 (plexin domain containing 1)
- PRMT2 (protein arginine methyltransferase 2)
- REV1 (REV1 DNA directed polymerase)
- RNF216 (ring finger protein 216)
- TATDN2 (TatD DNase domain containing 2)

Signature 3 from NOVERSHTERN (15):
- ANKRD55 (ankyrin repeat domain 55)
- ZAP70 (zeta chain of T cell receptor associated protein kinase 70)
- CD6 (CD6 molecule)
- DSC1 (desmocollin 1)
- CABIN1 (calcineurin binding protein 1)
- PLCL1 (phospholipase C like 1 (inactive))
- CHMP7 (charged multivesicular body protein 7)
- CD3E (CD3 epsilon subunit of T-cell receptor complex)
- PLXDC1 (plexin domain containing 1)
- GPSM3 (G protein signaling modulator 3)
- CD7 (CD7 molecule)
- JAK3 (Janus kinase 3)
- PLCG1 (phospholipase C gamma 1)
- LIMD2 (LIM domain containing 2)
- CCR7 (C-C motif chemokine receptor 7)

Cell type: CD4+ naive T-cells
